galactose:proton symporter activity
Rattus norvegicus, Gene Ontology annotations

Enables the transfer of a solute or solutes from one side of a membrane to the other according to the reaction: galactose(out) + H+(out) = galactose(in) + H+(in).

Identifier: GO:0015517
Synonyms: galactose:hydrogen symporter activity
Parent terms: is a galactose transmembrane transporter activity; is a hexose:proton symporter activity
Aspect: molecular function
Evidence codes: IDA direct assay

Genes annotated directly (1):
- Slc45a1 (solute carrier family 45, member 1): enables, IDA (occurs in membrane) PMID:12417639
